decreased frequency of meiosis
Schizosaccharomyces pombe, PomBase single-locus phenotype annotations

A cell population phenotype in which the frequency of occurrence of one or both meiotic nuclear division(s) is decreased.

Identifier: FYPO:0000476
Synonyms: decreased frequency of meiotic nuclear division; decreased meiosis; reduced frequency of meiosis
Parent terms: is a cell population phenotype; is a abnormal phenotype
Child terms with annotated genes: decreased frequency of meiosis I (2); decreased frequency of meiosis II (2)

Genes whose perturbation gives this phenotype (8):
- rec12 (DNA topoisomerase type II (DSB-forming) Rec12/Spo11): rec12delta (deletion, microscopy) PMID:10888871
- pap1 (DNA-binding transcription factor, oxidative stress-responsive Pap1/Caf3): caf3-89 (amino_acid_mutation, Not assayed or wild type, cell growth assay) PMID:9211790
- hba1 (Ran GTPase-binding protein Hba1): caf1-21 (partial_amino_acid_deletion, Not assayed or wild type, cell growth assay) PMID:9211790
- cut1 (separase): cut1-206 (amino_acid_mutation, Not assayed or wild type, microscopy) PMID:14532136
- crm1 (karyopherin/importin beta family nuclear export signal receptor Crm1): caf2-3 (unknown, Not assayed or wild type, cell growth assay) PMID:9211790
- rec8 (meiotic cohesin complex kleisin subunit Rec8): rec8-RDRD (amino_acid_mutation, Not assayed or wild type, microscopy) PMID:14532136
- mcm4 (MCM DNA helicase complex subunit Mcm4): mcm4-tstd (fusion_or_chimera, Not assayed or wild type, microscopy) PMID:11854402
- rep1 (MBF transcription factor activator Rep1): rep1delta (deletion, microscopy) PMID:12665553

Further genes annotated to more specific terms (4):
cdc25, npg1, mes1, spo6
